Organism: Drosophila melanogaster
Source: Alliance of Genome Resources curated wild-type expression

Genes expressed here (2):
- cora (coracle): (embryonic stage 13, immunohistochemistry) PMID:8162854; (embryonic stage 14, immunohistochemistry) PMID:8162854; 3 more
- pros (prospero): (embryonic stage, RNA in situ) PMID:1673362

Structure: abdominal 7 lateral pentascolopidial chordotonal organ lch5
Any abdominal lateral pentascolopidial chordotonal organ lch5 (FBbt:00002831) that is part of some abdominal segment 7 (FBbt:00000028).
Identifier: FBbt:00002838
Parent terms: is a abdominal lateral pentascolopidial chordotonal organ lch5; part of larval abdominal segment 7
